Organism: Rattus norvegicus
Source: Rat Genome Database disease ontology annotations
Evidence codes: ISO sequence orthology

Genes annotated directly (12):
- RT1-Bb (RT1 class II, locus Bb): ISO PMID:17586554
- RT1-Db1 (RT1 class II, locus Db1): ISO PMID:16609350; ISO PMID:17586554; ISO PMID:21125283
- RT1-Ba (RT1 class II, locus Ba): ISO PMID:17586554 | susceptibility, ISO PMID:16609350; ISO PMID:8814062; ISO PMID:9550481
- Tnf (tumor necrosis factor): ISO PMID:10399751
- Igkc (Immunoglobulin kappa constant region): ISO from CTD PMID:18821675
- Hgf (hepatocyte growth factor): disease progression, ISO PMID:8952317
- Il18 (interleukin 18): treatment, ISO PMID:16968394
- Il1rn (interleukin 1 receptor antagonist): ISO from CTD PMID:10886238; ISO PMID:18251582
- Ighg1 (immunoglobulin heavy constant gamma 1): ISO from CTD PMID:18821675
- Srsf1 (serine and arginine rich splicing factor 1): ISO PMID:16574722
- Fcgr3a (Fc gamma receptor 3A): susceptibility, ISO PMID:19493236
- Tars1 (threonyl-tRNA synthetase 1): ISO from CTD PMID:23425968

Further genes annotated to more specific terms (75):
Vcp, Comt, Ccn2, Cd40, Mfn2, Cd36, Thbd, Clu, Il1a, Il6, Dag1, Fas, Eng, C9, Lrp5, Tardbp, Hnf1b, Otulin, Cd40lg, Cyp27b1, Tlr2, Ryr1, Il4, Hnrnpa2b1, Cx3cl1,
Postn, Ifng, Ccl2, Tnfrsf13b, C2, Fancg, Sqstm1, Cd99l2, Gne, Fmod, Angptl2, Slit2, Sod2, Dsc2, Stat4, Mmp9, Il1b, Hnrnpa1, Csnk1a1, Eln, Cfb, Tlr9, Robo1, Myh2, C3,
Muc5b, Mbl2, Acvr1, Tnfrsf1b, Ccr2, Pms1, Gstm1, Mmp1, Lta, Cat, RT1-CE13, Havcr2, Vdr, Serpina1, Ptpn22, Anxa11, Psmb8, Tnfrsf1a, Dock11, Capn3, Bmp4, Tubg1, Ikbkg, Tlr4, Egf

Disease: myositis
A myopathy characterized by muscle inflammation.
Identifier: DOID:633
Synonyms: focal myositides; Focal Myositis; Idiopathic Inflammatory Myopathies; Idiopathic Inflammatory Myopathy; Idiopathic Inflammatory Myositis; Infectious Myositides
Parent terms: is a myopathy; is a Inflammation
Child terms with annotated genes: antisynthetase syndrome (2); polymyositis (46); inclusion body myositis (23); fibromyalgia (18); myositis ossificans (2); Familial Idiopathic Inflammatory Myopathy (2); tendinitis (7)
